collagen type IV trimer
Xenopus tropicalis, Gene Ontology annotations

A collagen heterotrimer containing type IV alpha chains; [alpha1(IV)]2alpha2(IV) trimers are commonly observed, although more type IV alpha chains exist and may be present in type IV trimers; type IV collagen triple helices associate to form 3 dimensional nets within basement membranes.

Identifier: GO:0005587
Parent terms: is a network-forming collagen trimer; part of chicken-wire-like collagen network
Aspect: cellular component
Evidence codes: IBA biological aspect of ancestor

Genes annotated directly: part of, IBA (6):
col4a2, otol1, col4a5, col4a1, col4a6, col7a1
